Organism: Rattus norvegicus
Source: miEAA, GO Annotations indirect mature

microRNAs (3):
rno-miR-181c-5p, rno-miR-199a-5p, rno-miR-27a-3p

microRNA set: positive regulation of nucleotide-binding oligomerization domain containing 2 signaling pathway (GO:0070434)
